Organism: Homo sapiens
Source: Human Protein Atlas

Genes (30):
ASIC1, ASIC2, ASIC3, ASIC4, ASIC5, CNGA1, CNGA3, CNGB1, HCN1, HCN2, HCN3, HCN4, KCNK3, KCNK9, NALCN, SCN10A, SCN11A, SCN1A, SCN2A, SCN3A, SCN3B, SCN4A, SCN5A, SCN8A, SCN9A,
SCNN1A, SCNN1B, SCNN1D, SCNN1G, TRPM2

Gene class: Sodium channel
